microRNA: cfa-miR-200b
Species: Canis lupus familiaris
Database: miRDB v6.0
Method: targets predicted by MirTarget, scored from 50 to 100; a score above 80 is most likely real

Predicted targets, score 80 to 90 (32):
AMMECR1 ARL13B CCDC122 CCDC138 CNTNAP4 CTSV ERG28 FGD4 HAPLN1 KLF6 KLHL5 LOC611915 MIER3 MRPL1 MYBPHL NBEAL1 NEBL NFIA NR4A1 OSBPL8 OTUD7B PDSS2 SEMA5A ST6GALNAC3 STK17B
TFEC TMEM39A TUBGCP5 USP27X UTP3 ZBED8 ZBTB25

Predicted targets, score 90 to 100 (19):
ZBTB8A, BEND6, LOC100682968, PLPP3, PPM1E, DARS2, RANBP3, WNK1, EIF4ENIF1, C1H18orf54, SGK1, ATAD2, ATP6V0A2, CHD7, SHPRH, NSG2, ZC3H12C, IFT52, CRLF3

Transcript models since retired from RefSeq, score 80 or more (128):
- XM_014122048
- XM_005619649
- XM_005629173
- XM_014108332
- XM_014110029
- XM_005626122
- XM_014110327
- XM_014107977
- XM_014110769
- XM_003432525
- XM_014108330
- XM_014114893
- XM_014116187
- XM_014110770
- XM_005639342
- XM_014108335
- XM_005615489
- XM_005636473
- XM_005628752
- XM_014117511
- XM_005618147
- XM_005639343
- XM_005618883
- XM_014109760
- XM_014107978
- XM_005636471
- XM_014110679
- XM_014108325
- XM_014113732
- XM_014115478
- XM_014112289
- XM_005637356
- XM_005618886
- XM_005627499
- XM_005618393
- XM_003432014
- XM_014117468
- XM_005639340
- XM_014110766
- XM_014108329
- XM_014108327
- XM_005618146
- XM_005636472
- XM_014113733
- XM_014108580
- XM_014110768
- XM_005628750
- XM_014119431
- XM_005640994
- XM_014108326
- XM_005639671
- XM_014115022
- XM_005619811
- XM_005628756
- XM_014108246
- XM_014113731
- XM_014112237
- XM_014108345
- XM_014110282
- XM_014108245
- XM_849306
- XM_005626080
- XM_005618885
- XM_014112288
- XM_005623953
- XM_014110324
- XM_005627906
- XM_014114767
- XM_014118166
- XM_005639373
- XM_014113735
- XM_005617404
- XM_005618884
- XM_005619809
- XM_014119573
- XM_014114766
- XM_005630112
- XM_005636470
- XM_536310
- XM_005626014
- XM_014112770
- XM_014119153
- XM_014119572
- XM_014117469
- XM_005615387
- XM_014115508
- XM_003431951
- XM_005629169
- XM_014110767
- XM_014108334
- XM_005615388
- XM_005640993
- XM_005636676
- XM_014108328
- XM_005626015
- XM_014108342
- XM_005628749
- XM_003639531
- XM_005629427
- XM_005636994
- XM_005639099
- XM_014108340
- XM_014108333
- XM_014108331
- XM_005630111
- XM_014119430
- XM_014113736
- XM_014108339
- XM_005624833
- XM_532872
- XM_014119576
- XM_005619810
- XM_014113734
- XM_005629168
- XM_005618628
- XM_014116665
- XM_014120548
- XM_014119429
- XM_014109250
- XM_014112235
- XM_014119428
- XM_014111482
- XM_014118173
- XM_005629338
- XM_014110127
- XM_014110126
- XM_847294
- XM_014116569
